Organism: Homo sapiens
Source: miEAA, TAM Function precursor

microRNAs (1):
- hsa-mir-200a

microRNA set: Histone Modifications(26662986)
